diastrophic dysplasia
Homo sapiens, DISEASES (Jensen lab), knowledge channel; confidence from 1 to 5

An osteochondrodysplasia that has material basis in abnormal cartilage development due to mutations in the SLC26A2 gene which results in short limb dwarfism.

Identifier: DOID:14687
Synonyms: DD; Diastrophic dwarfism; DTD; SULFATE TRANSPORTER-RELATED OSTEOCHONDRODYSPLASIA
Parent terms: is a autosomal recessive disease; is a osteochondrodysplasia; is a Dwarfism

Genes annotated directly (1):
- SLC26A2 (solute carrier family 26 member 2): confidence 5, MedlinePlus
